# Fever

Organism: Homo sapiens
Source: Comparative Toxicogenomics Database

Marker or mechanism genes (26):
- NOS1 (nitric oxide synthase 1): PMID 9495865
- HTR2A (5-hydroxytryptamine receptor 2A): PMID 19879056
- IL1B (interleukin 1 beta): PMID 11852909, 15384034, 22143887, 25164664, 9952427
- TNFRSF1A (TNF receptor superfamily member 1A): PMID 11175303
- FSHB (follicle stimulating hormone subunit beta): PMID 6350720
- STAT3 (signal transducer and activator of transcription 3): PMID 25429137
- IL6R (interleukin 6 receptor): PMID 25429137
- IL1A (interleukin 1 alpha): PMID 15384034
- TPH2 (tryptophan hydroxylase 2): PMID 20722968
- PRL (prolactin): PMID 6350720
- IFNG (interferon gamma): PMID 18282668, 3091246
- POMC (proopiomelanocortin): PMID 6350720
- MVK (mevalonate kinase): PMID 10369261
- PTGES (prostaglandin E synthase): PMID 25164664
- CRH (corticotropin releasing hormone): PMID 11852909
- TLR3 (toll like receptor 3): PMID 28726298
- IFNA2 (interferon alpha 2): PMID 8026229, 8759893
- CXCL8 (C-X-C motif chemokine ligand 8): PMID 11852909
- ASPG (asparaginase): PMID 2187653
- CSF3 (colony stimulating factor 3): PMID 9740541
- TNF (tumor necrosis factor): PMID 10379864, 11852909, 15384034
- HMGB1 (high mobility group box 1): PMID 19265175
- HTR1A (5-hydroxytryptamine receptor 1A): PMID 21990073
- IL2 (interleukin 2): PMID 8635092
- IL6 (interleukin 6): PMID 11852909, 15384034, 7537110
- PTGS2 (prostaglandin-endoperoxide synthase 2): PMID 25164664

Therapeutic target genes (6):
- SOD2 (superoxide dismutase 2): PMID 11165872
- EPHX1 (epoxide hydrolase 1): PMID 31422080
- CCK (cholecystokinin): PMID 27565679
- IFNG (interferon gamma): PMID 18282668, 3091246
- IL1RN (interleukin 1 receptor antagonist): PMID 16096327
- PRKCD (protein kinase C delta): PMID 31422080, 32437895

Identifier: MESH:D005334
